negative regulation of striated muscle tissue development
Rattus norvegicus, Gene Ontology annotations

Any process that stops, prevents, or reduces the frequency, rate or extent of striated muscle development.

Identifier: GO:0045843
Synonyms: down regulation of striated muscle development; down-regulation of striated muscle development; downregulation of striated muscle development
Parent terms: is a regulation of striated muscle tissue development; is a negative regulation of muscle organ development; is a negative regulation of muscle tissue development
Regulates: negatively regulates striated muscle tissue development
Child terms with annotated genes: negative regulation of skeletal muscle tissue development (6); negative regulation of cardiac muscle tissue development (2)
Aspect: biological process
Evidence codes: IMP mutant phenotype; ISO sequence orthology; TAS traceable author statement

Genes annotated directly (4):
- Hdac7 (histone deacetylase 7): involved in, TAS PMID:12711221
- Twist1 (twist family bHLH transcription factor 1): involved in, ISO
- Bdnf (brain-derived neurotrophic factor): involved in, IMP PMID:16723531
- Sirt2 (sirtuin 2): involved in, ISO

Genes annotated directly: acts upstream of or within, ISO (4):
Bmp4, Luc7l1, Sox15, Lef1

Further genes annotated to more specific terms (7):
Fgf3, Fgf8, Nras, Tgfb1, Tsc22d3, Usp19, Ybx3
